phosphoribosylamine-glycine ligase activity
Candida parapsilosis CDC317, Gene Ontology annotations

Catalysis of the reaction: 5-phospho-D-ribosylamine + ATP + glycine = N(1)-(5-phospho-D-ribosyl)glycinamide + ADP + 2 H+ + phosphate.

Identifier: GO:0004637
Parent terms: is a ligase activity, forming carbon-nitrogen bonds
Aspect: molecular function
Evidence codes: IEA electronic annotation

Genes annotated directly (1):
- ADE5,7 (bifunctional aminoimidazole ribotide synthase/glycinamide ribotide synthase): enables, IEA
